brk (brinker)
Drosophila melanogaster, GTRD 18.06

Method: at least one ChIP-seq meta-cluster of the factor in the promoter, -1000 to +100 bp from the transcription start site

Bound genes (1746):
Drsl6, Dlip3, upd1, Miga, lncRNA:CR30055, CG32313, eff, Gint3, CG14551, CG12065, B52, dlt, CG12849, disco, alphaTub85E, CG9581, Chi, CCHa1-R, jigr1, CG31715, Asap, Sarm, Ptip, rho, CG3036,
CG40006, Atu, CG14111, whd, wun, lola, vg, CG16786, Hrb87F, Rrp40, ap, CG34133, lncRNA:CR44138, Pef, Mcm10, His4r, Adck5, lncRNA:CR44586, tRNA:Ser-GCT-2-2, Hex-A, FBgn0266452, mRpL11, Rpt4R, CG8892, Eno,
Snx16, puml, CG9837, CG34126, CG31373, CG31751, alt, CG10286, CG15715, Vps13, Tsp, Tret1-1, CG45263, PpD3, CG9801, CG15213, Ref2, Rab5, CR15345, CG5541, CG42724, wech, lncRNA:CR45580, CG14839, LpR2,
gdl, tin, vsg, LManI, ZnT86D, rumi, CG12084, asRNA:CR45611, lncRNA:CR45354, CG33111, nvy, Mtl, Mco4, asRNA:CR45895, Lrr47, Bap60, Scgalpha, Kaz1-ORFB, Stt3A, nocte, slp2, CG2889, lncRNA:CR45551, Naus, ea,
thw, CtsL1, CG12608, Sp1, NT1, sca, NFAT, ASPP, CG6836, bves, Nost, Cul2, Vsx2, asRNA:CR46093, CG1628, lncRNA:CR44337, caly, CG30060, blow, CG43331, CG15892, CG5116, mt:tRNA:Cys-GCA, Dfd, plum,
aru, CG17597, CG11664, shf, Ugt317A1, Vps33B, bdwf, sgg, asRNA:CR43614, mib1, skd, RpS28b, slx1, tRNA:Glu-CTC-3-1, asRNA:CR43629, Ent1, tRNA:Gln-TTG-1-3, sncRNA:254, CG8034, ND-15, mt:ATPase6, TfAP-2, lncRNA:CR45482, coro, Pli,
Wdr37, CG42613, lncRNA:CR44762, lncRNA:CR43459, snoRNA:Psi18S-1854b, mir-9374, FBgn0050497, lncRNA:CR43721, gek, lncRNA:CR44561, lbl, tral, lncRNA:CR43639, CG15629, CG13857, CG42272, Ppcs, Fatp1, tRNA:Ser-GCT-2-5, Ac13E, Su(var)3-3, lncRNA:CR44414, CG43057, Cks30A, veil,
mRpL35, pod1, oc, Agpat4, asRNA:CR43257, Z600, RhoGAP15B, tmod, l(1)G0320, amrt, CG8360, snoRNA:Me28S-A2113, ear, asRNA:CR46082, Try29F, Pgk, E(spl)m4-BFM, l(3)07882, FBgn0266526, insb, CG12096, app, Dus2, CG6276, PPO2,
ND-ASHI, Acbp3, Dh44, CG8665, Nubpl, retn, Cnot4, CG4390, CG14100, CG33155, Gdi, CG9406, Sox102F, l(3)neo38, CG10555, Pfk, E2f2, pyd, brat, p38a, snoRNA:Psi28S-3327b, CG2915, FBgn0086031, Mmp2, Fibp,
SLC5A11, lncRNA:CR45269, lncRNA:CR44487, CG31495, lncRNA:CR44513, lncRNA:CR45531, snoRNA:Psi28S-3327a, CG13229, MP1, BomT2, lncRNA:CR44503, mRpL44, Chd1, lncRNA:CR46057, asRNA:CR44390, Trf, Lsm10, ImpE3, Elp1, Prp5, CG13972, Dyro, CLIP-190, prage, sw,
rtp, RN-tre, toy, Hs3st-A, wls, RfC38, Nepl19, FBgn0266441, snoRNA:Me28S-G2017, Hsf, velo, mthl5, lncRNA:CR45148, Bacc, FBgn0086040, asRNA:CR45341, Cpr, CG2924, pim, lncRNA:CR44216, Trs31, Pus1, CG7029, D19A, Galphaf,
CtsB, wake, CG18747, Ktl, CG10137, D, Khc, Orcokinin, S6KL, Hsc20, tRNA:Gly-TCC-2-1, bon, PSMG1, fkh, lncRNA:CR45616, SsRbeta, AnxB10, CG43255, FBgn0267912, tRNA:Glu-CTC-3-2, Cln7, Eip75B, kcc, jim, Ehbp1,
Lap1, Krn, CG7518, Myd88, CG7789, Alg3, gol, dsx, Spag1, sds22, Lmpt, Saysd1, Ilp8, msl-1, mRpL41, CG11060, sdt, asRNA:CR45001, Ctf4, CG43759, vkg, CG33995, CG1801, CG1492, E(bx),
CG6415, fray, Vsx1, Poxm, lncRNA:CR32582, Ppa, tyn, CG8414, CG5131, CG14147, Rlip, CG10311, Cpsf73, Mcad, psidin, hpRNA:CR18854, CG3437, CG10214, Hmgs, Bulli, Rtf1, CG1902, klu, bib, Etfb,
alphaTub84D, CG31468, CG1344, FBgn0028993, ara, ey, FBgn0035416, Rs1, lncRNA:CR46023, Usp2, CR43687, CG4238, CG4338, RtGEF, dnr1, Vajk4, lncRNA:CR45310, Ssu72, fw, verm, CG5346, Cpsf160, CG42500, FBgn0014002, GCS2beta,
Setd3, mt:tRNA:Tyr-GTA, vig2, CG30122, CG11127, CG5973, Cdk4, Axud1, Rsph4a, Ubc6, CG2225, Zmynd10, lncRNA:CR44842, Dab, CG32832, lncRNA:CR44567, cag, Creld, dare, Edg78E, CG14984, Gas41, pippin, Sec15, bic,
GstT4, CG42382, RpS21, Poxn, agt, Mppe, lt, Vha16-2, trh, Rcd4, CG16717, Arl4, eRF3, Hsc70-3, Rubicon, Pcmt, Arl6IP1, CG46280, lncRNA:CR45542, CG8036, Gbs-70E, egr, lncRNA:CR44865, CG7484, CG31808,
PolD3, Nup153, kay, lncRNA:CR42549, CG6785, CG31064, spirit, CG34134, MED20, CG11141, Agps, dome, Mrgn1, Xrp1, CG33144, Reg-5, M6, Tsp47F, AlaRS, CG7222, Pp4-19C, Fbw5, Usp14, Sec8, meigo,
fwe, Dora, CG33635, CheA56a, bin, CG17233, CG43725, CG13101, lncRNA:TS2, CG43293, e(y)3, Pdp1, FBgn0263039, lilli, blot, sbb, CG30373, CG5535, Ptpmeg2, Lar, Vamp7, sea, Ncc69, BomS3, CG43248,
CG42324, Gmap, asRNA:CR44911, unc-119, CG16890, CG17327, lncRNA:CR44177, CG31267, Kank, CheB93a, CG13231, LManII, Rtel1, pug, Optix, RhoGEF64C, lig, peb, CG8372, CG12643, Scm, CG14262, lncRNA:CR44826, LPCAT, Patsas,
wgn, eIF1A, sens, CG42806, CG31743, sn, CG2061, CG30161, pros, Psa, CG7675, HnRNP-K, CG3408, lncRNA:CR44764, ND-51, CG10147, lncRNA:CR45901, CG3638, otp, InR, CG33969, CG7745, ND-23, Tim17b, Desat1,
ACXC, CG17883, CG1792, Mo25, CG34409, lncRNA:CR43988, CG10561, Egfr, eEF1alpha1, lncRNA:CR44738, CG6424, lncRNA:CR45165, ckn, snu, asRNA:CR44237, CG6254, CG13384, Trf2, regucalcin, Esyt2, CG30349, Sec61gamma, ScpX, papi, lncRNA:CR44274,
CG42306, CG14200, OdsH, tRNA:Tyr-GTA-1-8, CG15465, MED31, wnd, CG4822, Ts, Ccdc114, AP-1gamma, Wnt6, t-cup, Shrm, CG14840, snoRNA:Tudor-SN-a, asRNA:CR43478, tkv, D19B, CG5098, Gdap2, Fancl, Pino, CG44774, Mnt,
CG34163, asRNA:CR32252, CG9932, Awh, RpL13A, al, CG11815, CG6357, lolal, lncRNA:CR45355, snoRNA:Psi28S-1135c, glec, btsz, CG6479, mt:ATPase8, CG15706, Mfap1, CG15160, pcm, CG10283, CG1275, Nthl1, CG31729, Ocho, CG7582,
CG9815, cactin, fok, Mpp6, Treh, CR18275, Nap1, CG8908, Elp5, CG15107, Dic1, CG44838, Ufd1, CG10863, jvl, Nhe3, bol, Mal-A5, tRNA:Ala-TGC-2-1, SpdS, pre-mod(mdg4)-O, Srx, CG31650, Irc, CG31802,
CG42269, qkr58E-1, CG17574, CG10914, CG13344, Edc3, slow, CG11131, Tsp3A, so, lncRNA:CR44589, CG9775, DAAM, Cftr, Pxd, Clc, CG6118, slgA, Tcs3, lncRNA:CR44977, pbl, asRNA:CR42254, nwk, CG42633, Eglp2,
drm, SLIRP2, lncRNA:CR43498, CG13024, RpS17, pk, fdl, CG17217, CG33722, HSPC300, ss, CG9346, CG7987, CG13877, CG12343, EMC8-9, lncRNA:CR45515, tai, asRNA:CR42871, Rga, lncRNA:CR43974, FBgn0264816, CG7694, Polr1F, TTLL12,
milt, asRNA:CR31144, pb, lncRNA:CR45297, RpL27A, Taf2, snRNP-U1-70K, CG31038, CG17104, Mhc, betaGlu, fend, chn, His-Psi:CR33805, Cp190, Tpi, Gad1, CG43338, CG10237, CG4686, CG9948, GNBP1, Nup50, bab2, lncRNA:CR45945,
Spc25, mTTF, lncRNA:CR44754, CG13896, FBgn0033075, lncRNA:CR44311, CG1888, Fas1, Tsp97E, Abd-B, for, CG11601, Tsp29Fb, RhoGAP100F, CG42381, stet, Debcl, Tmem214, E(Pc), sqz, tRNA:Gln-CTG-2-2, CG11658, red, CG18081, Gba1a,
eco, Lsd-2, CG42380, CG2258, GstE3, CG11417, Atpalpha, Syx4, TwdlW, CG31643, Sur-8, LpR1, CG9826, CG14657, CG13921, Topors, PTPMT1, CG17258, Lcp65Ag3, CG10602, CG42264, l(3)72Dp, Ten-a, dan, fry,
Cyp1, CG5909, Magi, mthl3, CG6675, Mkk4, scaRNA:MeU5-C46, CG32267, Snap24, eIF2beta, Mcr, CR43240, CG8547, CG15212, Iru, Cpr49Ac, Apoltp, Unr, Lipt1, FASN1, Rbp9, CG30273, CG30392, lncRNA:CR43765, dachs,
CG33298, CG34293, lncRNA:CR45568, CG4586, CG6299, CG14561, CG11630, hng3, CG5986, hyd, CG5002, Lcp65Ae, lncRNA:CR44853, Su(var)2-HP2, Paip2, CG43312, kat-60L1, ohgt, CG31224, HDAC1, Mst36Fa, CG32100, croc, Trxr1, unc-4,
Dhps, alpha-Spec, Naam, plu, TppII, CAHbeta, Gr98b, oys, Patr-1, Antp, lncRNA:CR43927, Pgant35A, CG31998, ogre, trol, CG10151, Rm62, CG33654, CG11438, CG9205, Pur-alpha, CG31109, PIG-M, dco, ClpX,
porin, Sec61beta, Art2, Alp12, CG8950, CG7655, Sh3beta, sws, CG30008, Dim1, Gr22f, CG7386, klar, Zip99C, CG17121, Dgkepsilon, ACC, CG7149, qkr58E-2, Zfrp8, CG13326, Rpe, Nepl20, lncRNA:CR44305, Noc1,
asRNA:CR45874, RpS25, Obp56h, Snr1, lncRNA:CR45555, Dus3, EMC1, GstS1, SkpB, Lcp65Ag2, CG13722, Yp3, CG5466, Spec2, CG43169, lncRNA:CR43126, PIG-L, RpL32, lncRNA:CR13130, CG18748, rtet, BubR1, lz, sdk, FBgn0038341,
Gug, dac, mir-2283, CG5292, pwn, CG5543, Rap1, Zmynd8, tRNA:Met-CAT-1-4, Prp38, Bgb, CAP, sax, pio, Dys, Polr3C, lncRNA:CR45280, CG8051, pen-2, Asx, gem, Atg1, CG17996, Sbds, Cnx99A,
CG17167, bowl, spz3, CG7183, Obp49a, tbrd-3, lncRNA:CR46196, CG4053, CG8323, TrpA1, Smyd4-4, lncRNA:CR44904, lncRNA:CR43715, mt:tRNA:Lys-CTT, lncRNA:CR45224, Exo84, Pcl, ps, Rad60, CG15814, CHES-1-like, rg, alien, CG42488, exex,
CG34376, spri, lncRNA:CR43724, CG2201, Kap-alpha1, Vps39, raskol, CG6287, ec, CG34355, Srp19, FBgn0028336, RpL37A, ptc, aus, mt:tRNA:Asp-GTC, MTF-1, TBPH, Mef2, lncRNA:CR45559, Sema5c, oxt, FBgn0086059, sv, Syngr,
CG15579, Sptr, tRNA:Leu-CAA-1-1, rtv, eIF4G2, lncRNA:CR44222, dve, CG13731, CG43330, CG11247, tRNA:Ser-GCT-2-4, CG32767, CG42852, Hsc70-4, asRNA:CR45397, bin3, CG33293, Deaf1, Jwa, FBgn0261381, FBgn0262511, CG10947, rib, lncRNA:CR45187, Chsy,
CG17841, CG14966, CG6236, CG9784, grnd, Ugt35B1, Mdr49, mam, FBgn0284250, asRNA:CR45144, pds5, tsh, lncRNA:CR44763, Cul1, FBgn0265191, CG12118, ND-75, Cyp49a1, Dredd, Tpr2, Nufip, CG3008, Cdk12, FeCH, Not1,
eIF4E7, CG16721, Pitslre, Ndf, Bcat, lncRNA:CR44299, Orc4, CG11309, Strn-Mlck, qsm, CG13807, CG6163, brwl, cmet, CG12206, CG12341, CG42697, Plc21C, Nha1, tRNA:Ala-TGC-1-1, cad, by, Sbf, CG14450, ND-24,
CG7785, IntS6, CG6462, Ripalpha, cg, qin, RhoGAP18B, Corin, lncRNA:CR46090, Pez, NTPase, CG5611, CG34289, gsb-n, lncRNA:CR44084, l(3)04053, EMC4, CG31365, Hmu, Cpr65Au, CG4042, CG13893, CG17292, Gk2, CG9853,
Polr1D, Rev1, Pfdn2, RpS10b, Ptx1, GILT2, pdm2, CG10274, mRpL53, Gp150, lncRNA:CR44306, asRNA:CR44850, CG3552, tRNA:Gly-TCC-1-1, Tdrd3, CG10336, CG12811, CG3505, CG10734, CG10472, Jon99Ciii, lncRNA:CR45630, mthl14, CG1632, CG6961,
kirre, Nna1, CG6638, Vta1, Gycalpha99B, CG44001, HmgD, CG32195, snoRNA:Psi18S-1854c, CRMP, Enoph, Tsp74F, jing, CG3163, CG2211, Calr, PIG-G, Itpr, lncRNA:CR46229, SNF4Agamma, Teh1, Manf, Syx13, lncRNA:Irar, Hmbs,
14-3-3zeta, CG5274, CG30065, CG34347, Adck1, Lrch, CG33107, tRNA:Trp-CCA-2-2, sm, IntS2, Tango14, Spn88Ea, mtm, SC35, lncRNA:CR44709, lncRNA:CR45725, lncRNA:CR44994, shn, kis, lncRNA:CR44324, Moe, CG6656, asRNA:CR46262, CG43702, EloA,
tRNA:iMet-CAT-1-3, Ipp, AsnRS-m, l(3)L1231, ckd, Vps8, CycT, CG31626, Dpit47, Dyb, mei-W68, lncRNA:CR45169, CycC, spz6, FBgn0037010, unpg, srp, CG2991, mRpS16, CG14297, Use1, srl, E(spl)m2-BFM, MFS10, snoRNA:Psi28S-1135e,
CG34398, CG10931, Ns4, mir-965, lncRNA:CR42868, lncRNA:CR45609, asRNA:CR43889, Reps, sens-2, enok, CG31248, CG13082, DUBAI, Nil, sav, mbf1, cic, CG3618, CG1440, vir-1, bmm, Fkbp12, psq, CG34288, Sfp24Bb,
foxo, lncRNA:CR44458, CG42379, MFS3, dos, CG9380, CG34286, snoRNA:CG43051-a, CG30484, rt, Tnpo, mir-992, CG7632, kst, asRNA:CR44969, CG1635, CG10927, CG14104, Rbp1-like, Sox100B, CG4565, Taf4, CG13217, CG8578, Nnf1a,
CG30269, CG6951, Sys1, dpy, T48, pre-mod(mdg4)-AA, CG44194, Sgf29, CG4101, Hex-t1, mir-4962, Drat, lncRNA:CR46156, Sap130, tamo, CG3104, CG9147, lncRNA:CR45938, NaPi-III, NK7.1, Cyp9c1, CG32982, CG33269, ome, Blimp-1,
lncRNA:CR44941, Tango5, btd, Ork1, tRNA:Gln-CTG-2-3, CG33463, Sema1b, snoRNA:Me28S-U2134b, CG10979, Nup44A, CG5273, CG42258, FBgn0044510, bigmax, g, RnpS1, Eato, Rho1, CG2145, Yod1, Src42A, lncRNA:CR44723, lncRNA:CR45168, pnt, CG1603,
CG3902, Regnase-1, Rcd-1, Cyp313a2, Cubn2, CG9117, Sqor, CG30412, Mitofilin, chas, Daxx, CG43658, Nop17l, Fkbp59, Lim1, FBgn0035707, Mdh1, lncRNA:CR44283, CG4210, CG1578, lncRNA:CR46075, NC2alpha, CG10428, Spn, Pde11,
Alg11, lncRNA:CR44632, scny, CG11360, CG13085, snoRNA:Psi18S-1347b, Peritrophin-A, mew, Zip71B, CG5418, nord, ben, phtf, lncRNA:CR45373, sick, SppL, BRWD3, lncRNA:CR46336, CG46319, asRNA:CR44114, Gs2, pll, eg, l(2)gd1, kni,
Chc, Pcyt1, CG30108, Brf, Hsp23, pre-mod(mdg4)-N, Abcd3, CG41128, cher, Zn72D, ifc, Dad, Mpc1, snoRNA:Me28S-A1322, Obsc, ND-B17, l(1)G0196, lncRNA:CR43356, CG4820, Sting, mbm, CG13898, CG14989, asRNA:CR45281, CG7634,
asRNA:CR44169, RpS18, CG3349, Taf7, AhcyL2, CG12773, CG10962, l(3)psg2, Pdrg1, abd-A, CG32679, lncRNA:CR45201, Gcn5, Csk, Meltrin, CG5910, tRNA:Thr-TGT-2-5, CG43078, Lis-1, Pex3, Hnf4, CG3402, sano, Atg4b, dbo,
Cdc37, CkIIalpha-i1, Ir60e, Synj, La, CG10418, cana, CG10077, CG2930, eIF3m, Cpr12A, lncRNA:CR44587, CG33679, Sfp84E, lncRNA:CR44698, CG15891, snoRNA:Me18S-C1831, lncRNA:CR43963, su(sable), pic, CG34193, asRNA:CR44340, CG11444, P58IPK, snoRNA:Psi28S-1135d,
CR43142, CG33941, Sps2, AdipoR, Chchd3, Larp4B, nSMase, CG15717, snoRNA:CD-24, Chd3, CG7137, Fmr1, mir-4974, CG33453, Uck, futsch, CG15382, Atet, Nplp1, tey, Pex11ab, CG10903, amon, par-1, Cap-G,
Usp12-46, CG17977, tRNA:Ala-AGC-2-9, Ptp52F, scaRNA:PsiU2-38.40.42, ver, gdl-ORF39, ninaD, CG12159, lncRNA:CR44810, Abca3, lncRNA:CR45899, CG43938, CG11560, CG8478, CecC, path, FBgn0267040, CG9485, lncRNA:CR44199, ry, CG6144, ND-MWFE, tRNA:Tyr-GTA-1-7, mRpL18,
Snmp2, RpL26, CG8507, Rab11, Polr2H, CG33017, Art4, snoRNA:Psi28S-291, ds, Cyp4ac1, mRpL9, fy, CG6325, ro, CG13720, Naa35, CG13912, sti, CG7824, Npc2e, CG12054, Cchl, sip3, CG8079, Helz,
CG5757, heca, CG13689, CG34290, CG6686, lncRNA:CR44920, CG33062, lncRNA:CR45098, CG32147, Drsl1, tRNA:Ser-GCT-1-1, Dlic, snoRNA:Psi18S-1854a, mura, sub, CG15435, CG30109, FBgn0259700, Gr59c, CG11200, CG31550, lncRNA:CR44713, Nadsyn, gl, Uvrag,
kdn, mir-279, robo2, lncRNA:CR45954, snoRNA:Dek-a, Bem46, sty, FBgn0285962, CG15743, CG7970, bbg, RhoGEF3, DCTN6-p27, mei-P26, yin, Ltn1, PIG-O, CG13775, CG18549, Dhod, CG2931, RluA-1, odd, rudhira, Acox57D-d,
CG7341, eIF3d1, eIF2Bbeta, Utx, Sod3, ND-18, CG33632, SH3PX1, lncRNA:CR43431, CG7966, CG12320, CG13585, lncRNA:CR44596, CG8353, Snm1, CG7943, lncRNA:CR45444, CG5446, CG1607, CG5445, CG13994, lncRNA:CR44769, CG45066, BEAF-32, Prosbeta3,
CG9747, FBgn0035987, Gyc32E, snoRNA:Me28S-U2134a, Prp8, FBgn0082953, CG33177, tRNA:Lys-CTT-1-1, shg, Cyp4ac2, CG8671, Hrd3, Dek, Prp31, CR45716, Ote, SA1, CRAT, CG15701, ThrRS, Fur1, trn, CG9689, Tom20, sp3,
CG43051, CG34253, CG1142, Ndfip, Vkor, HPS4, CG42837, CycK, Exn, CG10013, Arf6, Pal1, snoRNA:Psi18S-1347a, lncRNA:CR45643, CG7420, AGO1, CG4497, lncRNA:CR45563, PAN3, lncRNA:CR42715, RtcB, Nedd4, eRF1, CG44040, CG7650,
lncRNA:iab8, RpLP0-like, lncRNA:CR31044, CG18661, danr, CG13244, Dph1, Fbxl4, grsm, Ald2, fd102C, lncRNA:CR45729, CG10211, wit, mir-4955, Rab40, DCP2, Caf1-55, Ugalt, COX7C, Rtnl2, pan, tRNA:Glu-CTC-3-3, CG30289, poe,
Su(P), asRNA:CR45260, Galphas, Tsf3, Nup98-96, CG14683, shrb, asRNA:CR45867, CG4572, nrv1, CG15269, lab, PIG-Wb, SNCF, Nin, tRNA:Gln-TTG-1-2, Osi17, CG9727, Grx1t, MFS14, mir-994, CG42688, CG44000, hrm, acs,
Pgm1, wts, Rox8, CG31522, lncRNA:CR43863, Nubp2, Fbxl7, CG33346, lncRNA:CR40172, ArgRS, lncRNA:CR44691, dikar, CG7714, Brd7-9, snama, byn, tutl, CG34417, mir-991, nub, CG33170, CG32572, CG12986, CG15728, eEF2,
snoRNA:Psi28S-1135f, key, CG17198, Fbp1, Edem2, lncRNA:CR46035, magu, tou, chb, Dok, ste24a, CG3815, CG18749, Klp98A, CG33939, lncRNA:CR44149, Trs20, CG31957, side-V, EcR, Galphao, AsnRS, gish, Fam92, CG3961,
mir-318, Dph4, cpa, Cyp28d1, Pde8, larp, eas, CG4751, CG6654, CstF64, CG33465, CG31637, Stoml2, fs(1)N, lncRNA:CR34335, shd, mir-2498, CG45544, Gr98a, KrT95D, CG34353, CG3430, Hml, Spt7, asRNA:CR44030,
EMRE, Rheb, sima, Rab3GAP1, Cyp12a5, Cht5, CG9578, CG32817, Dhpr, tRNA:Ile-AAT-1-9, CG33169, CG7326, sle, Liprin-gamma, capu, asRNA:CR46194, CG7377, mthl10, CG14223, Hrb27C, stg, CG45095, MRP, drn, Traf4,
CG4036, FBgn0261353, Mov10, Taz, Mnat9, dysf, CG30338, CG10628, l(3)73Ah, CG12942, PpN58A, Duox, CG4681, lncRNA:CR44991, CG7841, CalpB, CG14212, CG14395, jdp, CysRS, CG4597
